cd4-positive, alpha-beta t cell differentiation involved in immune response
Homo sapiens, Harmonizome dataset GO Biological Process Annotations

The process in which an antigenically naive CD4-positive, alpha-beta T cell acquires the specialized features of an effector, regulatory, or memory T cell as part of an immune response. Effector T cells include cells which provide T cell help or exhibit cytotoxicity towards other cells. (Gene Ontology, GO_0002294)

Link: http://amigo.geneontology.org/amigo/term/GO:0002294
Set type: biological process
Association: gene-biological process associations from curated gene annotations
Measurement: association by literature curation

Genes (16):
- ATP7A (ATPase copper transporting alpha)
- BATF (basic leucine zipper ATF-like transcription factor)
- BCL3 (BCL3 transcription coactivator)
- FOXP1 (forkhead box P1)
- GATA3 (GATA binding protein 3)
- IL12B (interleukin 12B)
- IL18R1 (interleukin 18 receptor 1)
- IL4 (interleukin 4)
- LEF1 (lymphoid enhancer binding factor 1)
- PTGER4 (prostaglandin E receptor 4)
- RC3H1 (ring finger and CCCH-type domains 1)
- RC3H2 (ring finger and CCCH-type domains 2)
- RELB (RELB proto-oncogene, NF-kB subunit)
- RORA (RAR related orphan receptor A)
- RORC (RAR related orphan receptor C)
- SEMA4A (semaphorin 4A)
